Organism: Homo sapiens
Source: Enrichr library Rummagene signatures
Set type: gene sets mined from supplementary tables of open-access papers
Resource: https://rummagene.com/

Labelled down (89):
NTMT1, NTPCR, NUAK1, NUDT10, NUDT11, NUDT18, NUDT2, NUDT6, NUP42, NYAP1, OAT, OCA2, OCIAD1, OCM, OCM2, OGFOD3, OPALIN, OPN3, ORC3, OSBPL10, OSBPL1A, P2RX2, PACSIN1, PAM, PAQR9,
PARP2, PCCB, PCSK1, PCSK2, PCYOX1L, PDCD2L, PDE6D, PDHA1, PDHB, PDZD11, PEBP1, PEX16, PEX19, PEX3, PEX7, PFDN1, PGAP3, PHYHIP, PIAS2, PIGB, PIGZ, PIH1D2, PIK3R4, PITHD1, PJA2,
PKD2L1, PKNOX2, PLBD2, PMS1, PMS2, PNMA2, PNMA5, POLR2K, POLR3B, POLR3F, POMP, POP4, PORCN, PPDPF, PPL, PPME1, PPOX, PPP2R2B, PPP3CA, PRB1, PRB2, PRB3, PRB4, PRC1, PRDM2,
PRDX2, PREP, PRH1, PRH2, PRKAG1, PRMT9, PRPF4, PRR16, PRSS16, PRSS35, PSEN2, PSMA3, PSMB4, PSMD10

Gene list: PMC6208860-12035 2018 1036 MOESM1 ESM.docx-1-DOWN-regulated AD-genes 6
Study: PMC6208860
